Disease: Periodic Fever, Aphthous Stomatitis, Pharyngitis, Adenitis Syndrome
Species: Homo sapiens
Database: DisGeNET, all sources
UMLS: C4082167
Class: Disease or Syndrome

Score below 0.1, mostly text-mined (8):
- MEFV (MEFV innate immunity regulator, pyrin)
- COL11A1 (collagen type XI alpha 1 chain)
- COL2A1 (collagen type II alpha 1 chain)
- CRP (C-reactive protein)
- IL1B (interleukin 1 beta)
- SPAG7 (sperm associated antigen 7)
- CARD8 (caspase recruitment domain family member 8)
- NLRP3 (NLR family pyrin domain containing 3)
